Relations of Homo sapiens N4BP2L2 in MSigDB transcription factor motif sets, through Pathway Commons

N4BP2L2 has its expression controlled by MAZ; YY1.